# positive regulation of axon extension involved in regeneration (GO:0048691)

Organism: Caenorhabditis elegans
Source: WormEnrichr library Coexpression Predicted GO Biological Process 2018
Set type: genes predicted for the term from their co-expression with genes already linked to it

Genes (177):
aat-5 abts-3 ace-1 ace-2 acy-1 acy-3 aex-3 asd-2 atgp-1 bar-1 bug-1 C17H11.6 C24A8.6 camt-1 catp-1 cca-1 ccb-1 ccch-1 cdk-14 cdka-1 ceh-18 ckr-2 clip-1 clp-4 cpna-1
cpna-5 daf-5 deb-1 dep-1 dgk-1 dlk-1 dop-5 dyc-1 dyn-1 egl-10 egl-15 egl-19 egl-2 egl-20 egl-30 egl-44 egl-8 eps-8 exc-5 exc-7 F10E7.9 F21D12.3 F43B10.1 F54D1.6 fbxl-1
feh-1 fos-1 frm-3 gap-1 gar-3 gbb-1 gid-2 gpa-7 gpcp-1 hda-4 hif-1 his-71 hlb-1 hlh-11 hlh-30 iff-2 ipla-2 ist-1 jmjd-3.1 jnk-1 jph-1 jun-1 kcc-2 kgb-1 kin-1
kin-2 kin-29 kin-36 klc-2 klu-1 let-756 lgc-39 lin-14 lin-18 lin-2 lin-59 mab-31 madd-2 marc-5 mca-2 mef-2 mgl-2 mlk-1 mrp-1 mrp-2 ncr-1 nep-2 nhl-1 nhr-3 nhx-4
nhx-5 nlg-1 olrn-1 pat-12 pde-1 pde-3 pde-4 pdfr-1 plc-1 plx-2 pry-1 ptl-1 ptp-3 qui-1 ras-1 rbf-1 rcan-1 rei-2 rfip-1 rpl-11.2 rrc-1 sad-1 saeg-1 sek-1 sem-4
shn-1 slo-1 slo-2 sma-9 snf-11 soc-2 sta-2 sup-12 sup-37 svh-2 svh-5 syd-1 syx-2 tag-343 tax-6 tmc-1 tni-4 toca-1 tom-1 tpa-1 trk-1 tub-2 twk-8 uig-1 unc-10
unc-103 unc-104 unc-13 unc-14 unc-18 unc-2 unc-36 unc-41 unc-43 unc-44 unc-49 unc-51 unc-53 unc-64 unc-7 unc-73 unc-79 unc-80 unc-82 unc-83 unc-9 unc-96 vhp-1 zag-1 ZC190.4
zfh-2 zip-2
